TLCD2 (Homo sapiens): relations recorded in curated interaction databases

TLCD2 interacts with CMTM5 (BioGRID) [PMID 33961781]; GPR12 (BioGRID) [PMID 33961781]; NIPAL1 (BioGRID) [PMID 33961781]; RPN1 (BioGRID) [PMID 34079125]; SLC6A20 (BioGRID) [PMID 33961781]; SLC9A6 (BioGRID) [PMID 33961781]; TCTN2 (IntAct/BioGRID) [PMID 26638075]; TCTN3 (IntAct/BioGRID) [PMID 26638075]; TMEM30A (BioGRID) [PMID 26186194, 33961781]; TSPAN1 (BioGRID) [PMID 33961781].